# Adiposis dolorosa

Organism: Homo sapiens
Source: Enrichr library Rare Diseases AutoRIF ARCHS4 Predictions
Set type: genes associated with a disease
Resource: https://amp.pharm.mssm.edu/geneshot/

Genes (200):
AURKAIP1, LRP1, ESRRA, BMP1, TFE3, ADIPOQ, SEMA3G, GPD1, LAMB2, NELFB, ADCY6, LIMS2, SORBS3, KANK2, MYO1C, C1QTNF1, LIPE, ACTN4, GNB2, CAVIN1, CD151, IGFBP6, SQSTM1, RBM42, SLC39A13,
BCAP31, NBL1, LMNA, FPGS, NUCB1, NHERF2, CPTP, TNS2, C1R, POLR2E, PLAC9, STUB1, PCOLCE2, VEGFB, ENG, BTBD2, SLC66A2, NDST1, PARVA, FASTK, CLEC3B, ACACB, THRSP, H2AJ, PPP1R12C,
PIM3, CCL14, RETSAT, ADGRA2, PHLDA3, SPSB1, GPX4, ITGA7, CFD, INF2, TMED9, ACADVL, TMBIM1, TSPAN15, RAB5C, FP325317.1, CHRDL1, GIPC1, SAA1, BOK, PNPLA2, SURF4, MAP3K6, MAF1, SOD3,
CORO1B, GRINA, GPAM, ADRM1, AIFM2, RRAS, LMF2, TNS1, SHARPIN, TSPAN4, G0S2, DPP7, DAPK3, NAGLU, DGAT2, ANXA11, RHOC, ADAM15, JOSD2, NPR1, UBTD1, RNH1, CIDEA, TAOK2, TRARG1,
ADRA2A, PLIN4, CAPNS1, DEFB132, EFEMP2, FBLN2, LZTS2, ADH1B, CNOT12, GNA11, TRIM8, SLC4A2, CEBPA, CLMP, ROBO4, KCNIP2, TMEM109, CENPB, ECM2, ACO1, TNFRSF1A, LGALS12, CRTAP, CD81, LGALS1,
CD248, MCAM, SLC38A10, SLC25A1, EMD, PDGFRB, ANGPTL2, FBXW5, PLXND1, ARL6IP4, FZD4, TBC1D9B, EPHX1, AQP7, COPZ2, LEP, ADIRF, NECTIN2, PC, AGPAT2, PDGFB, ISOC2, BTBD6, SCAF1, CDC37,
EHD2, GPIHBP1, ACOT2, C14orf180, AKT1S1, CHPF2, PLIN1, SZRD1, MGLL, LAMA4, GPX1, DPT, LRRC32, FABP4, DOCK6, SDF4, HSPA12B, PLEKHM2, MXD4, PXDC1, GPAA1, KLHL21, PODN, AOC3, ALDH2,
TESK1, MGAT1, MGAT4B, ZBTB47, C1S, CLPTM1, LTBP2, TSPO, SLC12A4, TRIP10, STBD1, RAB1B, RAPGEF3, MAPK11, TRIP6, HSPG2, TNXB, MXRA8, ST6GALNAC6, GSN, ACADS, LPL, EPAS1, CYB5R3, MYL9
